Relations of Homo sapiens ARHGEF7 in MSigDB transcription factor motif sets, through Pathway Commons

ARHGEF7 has its expression controlled by ELK1; ETV7; GABPA; GABPB1; GABPB2; HNF4A; HOXA4; LEF1; NR2F2; PITX2; POU2F1; PPARA; VDR; VSX1; ZBTB14.